INPP5D
Homo sapiens, miEAA, NPInter mature

microRNAs (4):
hsa-miR-153-3p, hsa-miR-3192-5p, hsa-miR-570-3p, hsa-miR-93-3p
